# hydroxyapatite binding

Organism: Gallus gallus
Source: Gene Ontology annotations
Aspect: molecular function
Evidence codes: IBA biological aspect of ancestor

Binding to hydroxyapatite, the calcium phosphate mineral of formula Ca10(PO4)6(OH)2 found both in rocks of nonorganic origin and as a component of bone and dentin.

Genes annotated directly (1):
- BGLAP (bone gamma-carboxyglutamate protein): enables, IBA

Identifier: GO:0046848
Synonyms: hydroxylapatite binding
Parent terms: is a small molecule binding
